Gene set: Negative Regulation of Production of Molecular Mediator of Immune Response (GO:0002701)
Species: Homo sapiens
Database: Enrichr library GO Biological Process 2026
Set type: genes annotated to a Gene Ontology biological process
Resource: http://www.geneontology.org/

Genes (9):
APOA1, CR1, IL10, LILRB1, TNF, FCGR2B, APOA2, FCRL3, CD22
